GeneRIF Biological Term Annotations
Organism: Homo sapiens
Source: Harmonizome
Statements describing functions of genes distilled from biomedical publications

KSR2, MAP3K3, MAP3K8, NFKB1 (hksr2)
CDH2, GYPC, MAPK8, MAPK9, MSN, TJP1 (rosette)
AKT1, RET (y315)
FOXE1, TNF (c238ga)
ADAMTS1, NOTCH1 (sv40transformed)
MIR210, PTBP3 (rod1)
HGS, TRAK1 (hepatocytegrowthfactorregulated)
MUC1, PPARG (tnfalphail8)
GLRA1, IL13, INSR, MMUT (alaninescanning)
HLA-B, HLA-DRB3 (b8dr3dq2)
DGKA, PRKCZ, RELA (ser311)
CSNK1E, SLC6A4 (chinesehan)
APTX, DDB2, POLD1, POLE, POLL, WRN (proofreading)
POLH, POLI (hoogsteen)
E4F1, FHL2 (e4f1fhl2)
CD46, ERBB4, PSEN1 (cyt2)
APIP, CASP1, UACA (apip; APAF1 interacting protein. APIP is an APAF1 (MIM 602233)-interacting protein that acts as a negative regulator of ischemic/hypoxic injury (Cho et al., 2004 [PubMed 15262985]).[supplied by OMIM, Dec 2008] (NCBI Entrez Gene Database, 51074))
CCND3, CDH5, SEMA4D (hey1b)
ABCC3, COMT, GJB2, GJB6, TPMT (hearingloss; A general term for the complete or partial loss of the ability to hear from one or both ears. (Experimental Factor Ontology, EFO_0004238))
CD86, FASLG (scd95l)
CYBA, CYBB (flavocytochrome)
TNF, CCN4 (tnfalphawisp1)
AP2M1, DLG1 (ampatype)
CHRM1, CHRM2, CHRNA3 (machrs)
B2M, FCGRT (salvages)
CSPP1, RPGRIP1L (cspp)
FAS, MAPK8 (apo1cd95jnk)
FGF20, FGF9 (fgf20s)
S1PR2, S1PR3 (s1p3r)
PPM1D, TP53 (ppm1dwip1)
